Organism: Homo sapiens
Source: Gene Ontology annotations
Aspect: cellular component
Evidence codes: TAS traceable author statement

Genes annotated directly (1):
- COL25A1: part of, TAS PMID:21421911

GO term: collagen type XXV trimer
A collagen homotrimer of alpha1(XXV) chains; type XXV collagen triple helices span the plasma membrane.
Identifier: GO:1990327
Parent terms: is a transmembrane collagen trimer
